Organism: Bos taurus
Source: Gene Ontology annotations
Aspect: molecular function
Evidence codes: IEA electronic annotation

Genes annotated directly (2):
- A0ABI0NL44: enables, IEA
- TYMS (thymidylate synthetase): enables, IEA

Further genes annotated to more specific terms (191):
BHMT2 TRMT44 TGS1 PRMT3 PRDM16 METTL8 METTL18 CARM1 SHMT2 DIMT1 COMTD1 PRDM8 HEMK1 EZH1 TMT1A PRMT9 KMT5C ATPSCKMT KMT2A RNMT BUD23 EHMT1 AMT EMG1 HENMT1
NSUN2 INMT SUV39H1 ASMTL ATIC HNMT METTL15 SETD5 PRMT8 FDXACB1 TYW2 SMYD2 TARBP1 METTL22 KMT5A TRMT1L PCMT1 TRMT10A LOC132344461 TMT1B DPH5 METTL4 NDUFAF5 SUV39H2 EEF1AKMT1
DNMT1 PCIF1 SMYD5 TRMT5 PCMTD1 METTL21C F1N7H2 COQ3 METTL3 BCDIN3D METTL23 PRMT6 SAMTOR TSLIG3B CAD NTMT1 THUMPD2 TSLIG3A CAMKMT TRDMT1 METTL1 PRDM6 ASMT GART NDUFAF7
SETD6 GAMT METTL5 ICMT TFB2M SETD1B SETDB2 KDM6B KMT2B ZCCHC4 LCMT1 TRMT11 CMTR1 TRMT10B PEMT SETD3 SMYD3 DNMT3B PRDM9 MRM2 EEF1AKMT3 FTSJ1 ECE2 FBXO11 KMT5B
NSD3 NSD1 TPMT COMT BHMT ASH1L MTFMT TRMT2A ETFBKMT HPD FTCD TOMT DNMT3A SETMAR PRDM2 COQ5 OTC METTL21E FBLL1 EEF1AKMT2 TP53BP1 PRMT5 CARNMT1 METTL6 MGMT
METTL13 CSKMT METTL25B DCPH1 FTSJ3 VCPKMT NSD2 TRMT61B KMT2C KMT2D TRMT1 NTMT2 PRMT7 MTR HEMK2 SETD1A TYW3 SHMT1 MEPCE NSUN6 SETD7 METTL21A PCMTD2 NSUN7 NSUN5
SPOUT1 MRM3 RRP8 EHMT2 METTL16 GNMT TRMT13 METTL9 TFB1M METTL14 SETD2 FBL THUMPD3 PNMT ALKBH8 GATM EZH2 G3X834 NSUN3 PRMT1 LOC112443696 PRMT2 METTL17 SMYD1 NNMT
TRMT10C DOT1L CMTR2 A0AAA9SSU7 TRMT9B SETDB1 ANTKMT EEF2KMT LCMT2 AS3MT NOP2 NSUN4 METTL2A MRM1 SETD4 TRMT61A

GO term: transferase activity, transferring one-carbon groups
Catalysis of the transfer of a one-carbon group from one compound (donor) to another (acceptor).
Identifier: GO:0016741
Parent terms: is a transferase activity
Child terms with annotated genes: methyltransferase activity (183); amidinotransferase activity (1); hydroxymethyl-, formyl- and related transferase activity (7); carboxyl- or carbamoyltransferase activity (2)
